Organism: Homo sapiens
Source: Harmonizome dataset TISSUES Text-mining Tissue Protein Expression Evidence Scores
Set type: tissue
Association: protein-tissue associations from automated text-mining of biomedical literature
Measurement: association by text-mining

Genes (195):
CFTR, PHF13, KNG1, CEP164, CLCA1, RILPL1, CLCA4, MME, TAC1, CLCA2, MUC5B, KRT13, RILPL2, FOXJ1, MUC4, KRT14, ODC1, SEC14L3, ICAM1, P2RY2, KCNE3, CEP120, DNAH8, SCGB1A1, SEPTIN7P2,
EDN1, FGF10, TTLL1, DNAH9, SAXO6, VIP, DEFB1, ARL14, GLRX, ITPK1, PTGDS, SFTPC, CAT, EDN3, TGFB1, LGALS7, PCLAF, KCNQ1, CETN3, TNF, DEFB4A, FGF7, DUOX1, PTGS1, ALB,
NOSIP, SPEF2, SRPK2, SFTPD, KRT18, SCNN1G, IL1B, ATP5MC1, ALOX15, ADCY2, CALCA, DYNC2H1, RARS1, HCCS, VANGL2, DYNC1H1, TF, ELANE, CNGA1, CETN1, CPVL, KRT5, EFHC1, ANO6, SCNN1B,
VDAC3, SPAG6, MMP7, ZNF148, TRPC7, IL13, VDAC1, TRPV1, ATP5F1E, OCLN, MUC1, SOD2, MUC2, INS, MLF1, ARHGEF12, CCL20, PLA2G1B, SESN2, RELA, TLR2, SOX13, NME4, NME3, FN1,
PANX3, GGT5, SETD7, CLCN3, LYZ, ATP2A1, STAT6, TLR4, RNASE3, F2RL1, EDNRA, HOXB6, TNK2, ANO1, SPRR1B, PROS1, BMP4, TLR5, MMP9, GUCY2C, NPR1, MX1, PDXK, JUN, PLEKHB1,
CDH1, F11, CLCN6, ITGA2, ANXA1, TJP1, PTAFR, DNAH14, DNAH12, LTF, PLA2G10, LAP3, PTGS2, VANGL1, CALM3, CETN2, CALM2, CALM1, FGF1, TPPP, ATP5F1B, KRT10, SHH, CSF2, ITGB4,
TBX4, IL6, ALPG, ALPL, ALPP, HRAS, HNMT, FPR1, PIGR, NPS, ARHGEF1, DNAH5, FOS, MALL, SIN3A, NBPF1, ARG1, PON3, CXCL8, PCDH15, IL1A, SFTPB, PALS1, PZP, TRPV4,
PYCARD, VIT, HOXB5, TGM1, RELB, AQP5, ATP2A2, NFYA, LAMC2, CD79A, GNS, EPX, NR2C2, CYP1A1, ATP2A3, DPEP1, ADGRV1, KAT5, FCN2, CDH23

Gene list: tracheal epithelium
